# embryonic/larval CNS subperineurial glial cell

Organism: Drosophila melanogaster
Source: FlyBase phenotype annotations (phenotypic class, or the anatomical structure affected)

Glial cell of the embryonic/larval CNS subperineurial glial sheath. These cells are rich in septate junctions and are a principal component of the larval blood-brain-barrier (Edwards and Meinertzhagen, 2010). They derive from the mesoderm (Edwards et al., 1993). In the larval abdomen there are typically 8 (but sometimes 9) subperineural glial cells per abdominal hemineuromere (Ito et al., 1995).

Genes whose perturbation gives this phenotype (1):
- mir-285 (mir-285 stem loop): mir-285<KO.w-> (larval stage) PMID:28265104

Further genes annotated to more specific terms (6):
abd-A, hkb, mam, N, numb, Ubx

Identifier: FBbt:00007598
Parent terms: is a CNS subperineurial glial cell; is a embryonic/larval lateral glial cell; is a embryonic/larval subperineurial glial cell; part of larval central nervous system
Child terms with annotated genes: larval A-subperineurial glial cell (6); larval B-subperineurial glial cell (6); lateral ventral subperineurial glial cell (4)
